Organism: Caenorhabditis elegans
Source: TargetScan Worm 6.2
Method: predicted from conserved seed matches in 3' UTRs; 8mer sites are usually the strongest, then 7mer-m8 and 7mer-A1

Predicted targets with a conserved site (52):
- acp-6 (Histidine phosphatase family protein)
- arf-1 (ADP-ribosylation factor 1-like 2)
- attf-6 (AT hook Transcription Factor family)
- brap-2 (BRCA1-associated protein homolog 2)
- brp-1 (uncharacterized protein)
- C25H3.8
- C33A12.3 (DUF309 domain-containing protein;UPF0462 protein C4orf33 homolog)
- ccch-1 (C3H1-type domain-containing protein)
- ced-2 (Cell death abnormality protein 2;SH3 domain-containing protein)
- ceh-18 (Homeobox protein ceh-18;POU domain protein)
- cey-1 (CSD domain-containing protein)
- clic-1 (Clathrin light chain)
- cyk-3 (Ubiquitin carboxyl-terminal hydrolase cyk-3)
- dcaf-1 (DDB1- and CUL4-associated factor homolog 1)
- eif-1 (SUI1 domain-containing protein)
- eif-3.D (Eukaryotic translation initiation factor 3 subunit D)
- F34H10.2
- F58B3.6 (Interferon-related developmental regulator N-terminal domain-containing protein)
- F58H1.7 (Prohormone-4)
- frm-3 (FYVE, RhoGEF and PH domain-containing protein 6;Moesin/ezrin/radixin homolog 1)
- grl-7 (Ground-like domain-containing protein)
- H05L14.2 (RING-type E3 ubiquitin transferase)
- ife-3 (Eukaryotic translation initiation factor 4E-3)
- ifet-1 (Translational repressor ifet-1)
- iffb-1 (Eukaryotic translation initiation factor 5B)
- K05F1.6 (Major facilitator superfamily (MFS) profile domain-containing protein)
- K08H10.2
- let-60 (Ras protein let-60)
- lgg-2 (Protein lgg;Protein lgg-2)
- lin-14 (Protein lin-14)
- lpin-1 (LNS2/PITP domain-containing protein)
- lsy-22 (STI1 domain-containing protein)
- N-methyltransferase
- ncx-2 (Calx-beta domain-containing protein;Sodium/calcium exchanger membrane region domain-containing protein)
- ndnf-1 (Protein NDNF C-terminal domain-containing protein)
- osm-11 (Notch ligand osm-11)
- phb-2 (Mitochondrial prohibitin complex protein 2)
- pmk-1 (Mitogen-activated protein kinase pmk-1)
- rab-11.1 (Ras-related protein rab-11.1)
- sel-8 (Protein lag-3)
- sto-6 (Band 7 domain-containing protein)
- T19H5.4 (uncharacterized protein)
- tent-5 (polynucleotide adenylyltransferase)
- twk-2 (Potassium channel domain-containing protein)
- unc-70 (Spectrin beta chain)
- usp-4 (Ubiquitin carboxyl-terminal hydrolase)
- W03F8.4 (EKC/KEOPS complex subunit TPRKB)
- Y71F9AL.9 (CUE domain-containing protein)
- zag-1 (Zinc finger E-box-binding homeobox protein zag-1)
- ZC168.2 (uncharacterized protein)
- ZC443.4 (DUF659 domain-containing protein)
- ZC449.5 (Proteoglycan 4)

microRNA family (representative): cel-miR-1832b
